POMC (Homo sapiens): relations recorded in curated interaction databases

POMC interacts with ABI2 (IntAct/BioGRID) [PMID 32296183]; AIRIM (IntAct/BioGRID) [PMID 32296183]; AMD1 (IntAct/BioGRID) [PMID 28514442, 33961781]; APP (BioGRID) [PMID 21832049]; ATP6V0D2 (IntAct/BioGRID) [PMID 32296183]; BHLHA9 (IntAct/BioGRID) [PMID 32296183]; CCDC102B (IntAct/BioGRID) [PMID 32296183]; E2F4 (IntAct/BioGRID) [PMID 28514442, 33961781]; ESRRG (IntAct/BioGRID) [PMID 32296183]; FGF10 (HPRD) [PMID 12591959]; GLYCTK (IntAct/BioGRID) [PMID 32296183]; HDDC2 (IntAct/BioGRID) [PMID 32296183]; HLA-DRB3 (BioGRID/HPRD) [PMID 7477400]; HSF2BP (IntAct/BioGRID) [PMID 32296183]; KASH5 (IntAct) [PMID 27107014]; KLHL15 (IntAct/BioGRID) [PMID 28514442, 33961781]; KLHL42 (IntAct/BioGRID) [PMID 32296183]; MC1R (BioGRID/HPRD) [PMID 9058374, 10942578]; MC2R (HPRD) [PMID 12213892]; MC3R (BioGRID) [PMID 9058374]; MC4R (BioGRID/HPRD) [PMID 9058374, 11101306, 12165561]; MC5R (BioGRID/HPRD) [PMID 9058374, 11606131]; MEP1A (HPRD) [PMID 11278902]; MKRN3 (IntAct/BioGRID) [PMID 32296183]; NFKBID (IntAct/BioGRID) [PMID 32296183].
POMC interacts with NRDC (HPRD) [PMID 12590613]; NTAQ1 (IntAct/BioGRID) [PMID 32296183]; OAZ3 (IntAct/BioGRID) [PMID 32296183]; PAM (HPRD) [PMID 18052119]; PRSS33 (BioGRID) [PMID 33961781]; SUOX (IntAct/BioGRID) [PMID 32296183]; THEM4 (BioGRID) [PMID 33961781]; TNIP1 (IntAct) [PMID 27107014]; TSPAN11 (IntAct/BioGRID) [PMID 28514442, 33961781]; TTL (IntAct/BioGRID) [PMID 28514442, 33961781]; TXN2 (IntAct/BioGRID) [PMID 32296183]; UBR4 (IntAct/BioGRID) [PMID 28514442, 33961781]; VTN (BioGRID/HPRD) [PMID 2475499].